Organism: Mus musculus
Source: Alliance of Genome Resources disease annotations
Evidence codes: IEA electronic annotation

Associated genes (1):
- Sohlh1 (spermatogenesis and oogenesis specific basic helix-loop-helix 1): implicated via orthology, IEA based on SOHLH1 (Hsa)

Disease: spermatogenic failure 32
A spermatogenic failure characterized by nonobstructive azoospermia, absence of spermatogenic cells and a Sertoli cell-only phenotype in testes that has material basis in heterozygous mutation in the SOHLH1 gene on chromosome 9q34.3.
Identifier: DOID:0111925
Synonyms: SPGF32
Parent terms: is a autosomal dominant disease; is a spermatogenic failure
